positive regulation of cardioblast differentiation
Bos taurus, Gene Ontology annotations

Any process that activates or increases the frequency, rate or extent of cardioblast differentiation, the process in which a relatively unspecialized mesodermal cell acquires the specialized structural and/or functional features of a cardioblast. A cardioblast is a cardiac precursor cell. It is a cell that has been committed to a cardiac fate, but will undergo more cell division rather than terminally differentiating.

Identifier: GO:0051891
Synonyms: up regulation of cardioblast differentiation; up-regulation of cardioblast differentiation; upregulation of cardioblast differentiation
Parent terms: is a regulation of cardioblast differentiation; is a positive regulation of cardiocyte differentiation; is a positive regulation of stem cell differentiation
Regulates: positively regulates cardioblast differentiation
Aspect: biological process
Evidence codes: IEA electronic annotation; ISS sequence or structural similarity

Genes annotated directly (2):
- DHX36 (DEAH-box helicase 36): involved in, ISS; IEA
- TGFB2 (transforming growth factor beta 2): involved in, ISS
